Organism: Danio rerio
Source: FishEnrichr library GO Biological Process GeneRIF Predicted zscore
Set type: genes predicted for the term from their co-expression with genes already linked to it

Genes (107):
- actl6a (actin like 6A)
- akap12b (A-kinase anchoring protein 12b)
- alcamb (activated leukocyte cell adhesion molecule b)
- amotl2a (angiomotin like 2a)
- apela (apelin receptor early endogenous ligand)
- aplnrb (apelin receptor b)
- arf1 (ARF GTPase 1)
- arf5 (ADP-ribosylation factor 5)
- asb11 (ankyrin repeat and SOCS box containing 11)
- atp2b1a (ATPase plasma membrane Ca2+ transporting 1a)
- bmp4 (bone morphogenetic protein 4)
- bmp7a (bone morphogenetic protein 7a)
- bmper (BMP binding endothelial regulator)
- boc (BOC cell adhesion associated, oncogene regulated)
- brd2a (bromodomain containing 2a)
- ccnd1 (cyclin D1)
- cdc25b (cell division cycle 25B)
- cdk9 (cyclin dependent kinase 9)
- cdkn1bb (cyclin dependent kinase inhibitor 1Bb)
- cdx4 (caudal type homeobox 4)
- cenpw (centromere protein W)
- crabp2b (cellular retinoic acid binding protein 2, b)
- ctcf (CCCTC-binding factor (zinc finger protein))
- cxcr4a (C-X-C motif chemokine receptor 4a)
- cyp26a1 (cytochrome P450 family 26 subfamily A member 1)
- ddx27 (DEAD-box helicase 27)
- ddx39ab (DExD-box helicase 39Ab)
- dhx16 (DEAH-box helicase 16)
- dkc1 (dyskerin pseudouridine synthase 1)
- dvl2 (dishevelled segment polarity protein 2)
- efnb2b (ephrin B2b)
- eif4ebp3l (eukaryotic translation initiation factor 4E binding protein 3, like)
- elavl1a (ELAV like RNA binding protein 1a)
- ephb4b (eph receptor B4b)
- etv4 (ETS variant transcription factor 4)
- etv5b (ETS variant transcription factor 5b)
- ezh2 (enhancer of zeste 2 polycomb repressive complex 2 subunit)
- fbl (fibrillarin rRNA 2'-O-methyltransferase)
- fgf3 (fibroblast growth factor 3)
- foxa3 (forkhead box A3)
- foxh1 (forkhead box H1)
- foxi1 (forkhead box i1)
- fzd7a (frizzled class receptor 7a)
- gar1 (GAR1 ribonucleoprotein)
- gata2a (GATA binding protein 2a)
- gpc4 (glypican 4)
- gsc (goosecoid)
- hdac1 (histone deacetylase 1)
- her1 (hairy-related 1)
- her7 (hairy and enhancer of split related-7)
- hes6 (hes family bHLH transcription factor 6)
- hspb1 (heat shock protein family B (small) member 1)
- id1 (inhibitor of DNA binding 1, HLH protein)
- ism1 (isthmin 1)
- itga5 (integrin subunit alpha 5)
- kri1 (KRI1 homolog)
- lbr (lamin B receptor)
- lft1 (lefty1)
- mdm2 (MDM2 proto-oncogene)
- metap2b (methionyl aminopeptidase 2b)
- msgn1 (mesogenin 1)
- mych (myelocytomatosis oncogene homolog)
- nipblb (NIPBL cohesin loading factor b)
- nog1 (noggin 1)
- nop10 (NOP10 ribonucleoprotein homolog (yeast))
- nucleolin (nucleolin multifunctional protein)
- pbx4 (pre-B-cell leukemia transcription factor 4)
- pcna (proliferating cell nuclear antigen)
- pes1 (pescadillo ribosomal biogenesis factor 1)
- pip5k1aa (phosphatidylinositol-4-phosphate 5-kinase, type I, alpha, a)
- plrg1 (pleiotropic regulator 1)
- pou5f3 (POU domain, class 5, transcription factor 3)
- psenen (presenilin enhancer, gamma-secretase subunit)
- rac1a (Rac family small GTPase 1a)
- rap1aa (RAP1A, member of RAS oncogene family a)
- rasl11b (RAS-like, family 11, member B)
- ror2 (receptor tyrosine kinase-like orphan receptor 2)
- ryk (receptor like tyrosine kinase)
- sae1 (SUMO1 activating enzyme subunit 1)
- sfrp1a (secreted frizzled-related protein 1a)
- slc16a1b (solute carrier family 16 member 1b)
- slc43a1a (solute carrier family 43 member 1a)
- smarca4a (SWI/SNF related BAF chromatin remodeling complex subunit ATPase 4a)
- smo (smoothened, frizzled class receptor)
- snai1a (snail family zinc finger 1a)
- snu13b (SNU13 homolog, small nuclear ribonucleoprotein b (U4/U6.U5))
- snw1 (SNW domain containing 1)
- sox11a (SRY-box transcription factor 11a)
- sox19a (SRY-box transcription factor 19a)
- sox3 (SRY-box transcription factor 3)
- sp5l (Sp5 transcription factor-like)
- ssrp1a (structure specific recognition protein 1a)
- stm (starmaker)
- szl (sizzled)
- tbx16 (T-box transcription factor 16)
- tbxta (T-box transcription factor Ta)
- tdgf1 (teratocarcinoma-derived growth factor 1)
- tor1 (torsin family 1)
- unga (uracil DNA glycosylase a)
- vangl2 (VANGL planar cell polarity protein 2)
- vgll4l (vestigial like 4 like)
- vox (ventral homeobox)
- vrtn (vertebrae development associated)
- wls (Wnt ligand secretion mediator)
- wnt5b (wingless-type MMTV integration site family, member 5b)
- yap1 (Yes1 associated transcriptional regulator)
- ybx1 (Y box binding protein 1)

Gene set: negative regulation of miRNA catabolic process (GO:2000626)
